Transcription factor: THAP6 (THAP domain containing 6)
Species: Homo sapiens
Database: ChEA3 tissue library, heart
Content: genes co-expressed with the factor in samples of this tissue

Co-expressed genes (300):
ZNF70, STAG3L3, CCP110, SYT17, H3P36, RP11-613F7.1, H2BP6, AC025750.5, TSEN2, AC007969.5, PRR22, GSR, TEX15, BEND5, OSBPL11, FAM133B, APOL6, MRPL19, RNF215, NSMCE4A, EARS2, KLHL12, FBXO6, GMEB1, PSMG1,
LAYN, DENND4A, GGH, PTPN4, NAA25, PHF14, ZNF711, CYBC1, NAIP, RBM14, AGO2, ZNF839, GTF3C4, PRKACB, LBR, DIP2C, SPTLC3, GPATCH1, WDR33, FAR1, ACBD5, CDK12, TMED4, SHANK1, PARD3,
SLF2, MTHFD1, FNBP4, TBKBP1, SREK1, SF3A1, DUXAP9, UBE2J1, SRSF9, PDE4B, DGKZ, JADE1, RAB10, CTDSPL, RLIM, MYBBP1A, NAPA, GJC1, NAA50, SSB, ENTPD1, CSNK1E, ZNF800, RAPGEF1, PSMB1,
ORAI2, FAM78A, STAG2, MGA, WLS, CNOT12, NPEPPS, TNRC18, DCP2, HNRNPAB, EIF3M, TRIO, CBX3, SF3B3, TAX1BP1, ZNF638, IMMT, FERMT3, EIF4A1, BLTP3A, DAG1, RPL17, PHB2, UQCR11, CCAR1,
ERICH3, C3orf62, RAB27B, RPS11, NPM1P17, ATP5PB, RAC1, PDIA4, PRRC2B, RNF10, NPM1P14, CPD, HINT3, UBAP2L, RPL27A, NOP56, WDR74, RPL13A, EIF4G1, TMEM107, HES7, SEPTIN2, RPSA, RACK1, TMC5,
GNL3, TMEM59, HNRNPK, SCAND3, EIF5A2P1, NACA, RP11-416A17.1, AC002553.4, DOCK11P1, MTATP6P19, RPL21P5, RPL26P20, AC097721.1, RP1-319M7.2, LDHAL6DP, CTD-2553L13.7, TARDBP, CNN3P1, RP11-440G2.2, RP5-837I24.5, ENSAP3, OR10K2, IGLCOR22-2, CYP2AC1P, RP4-666O22.3,
RP11-812E19.14, KB-1183D5.16, APOBEC1, RP11-281O15.5, MRM3P1, RP11-468O2.1, AC092066.6, RP11-346C16.2, RP11-466F5.4, HNRNPDLP4, RP11-1084J3.1, LONRF2P2, BPIFA3, ZNF317P1, MBD3L1, RP11-807E13.3, BTF3P14, IMMP1LP1, TRAV38-1, NANOS2, SAP18P2, RP11-295B17.6, NLRP13, ZNRF2P3, AC005077.5,
CT47A12, RP1-102E24.9, OR13D1, HBBP1, TRAV22, RP11-493G17.4, DNAJA1P4, HNRNPABP1, SPMAP2, RPS2P45, RP11-1082L8.1, RP11-673D15.8, AC004006.2, RPL5P33, SERF2, RNF5P1, KB-1589B1.4, HSPE1P8, RP11-81M19.3, RP11-484D2.3, BIN2P2, IGF2BP1, SHMT1P1, RP11-267M23.6, RP4-791C19.1,
AC116050.1, AC091492.2, CTD-3222D19.2, AC004158.1, RP4-595K12.1, RP5-1092L12.2, BX842568.4, RP11-51L5.7, RPSAP75, TSPAN16, HSPE1P19, SMR3B, RP11-434H6.2, RP13-395E19.4, GPR15LG, EIF4A1P9, RP11-281J9.1, CA15P2, GDI2P2, DNM1P28, RPL21P123, AL022578.1, NDE1P2, SETP5, GLULP5,
MTND5P2, RPS3AP33, KLF2P2, RP11-475E11.9, TRIM40, TMIGD1, ADRB2, RBPMS, CICP19, TAF1L, LINC03042, RP4-569D19.5, REXO1L12P, AC005534.6, FAM221B, HSPE1P27, SP3P, C19orf48P, SCUBE2, CTD-2006C1.13, ATP5PBP1, TMEM45B, POM121L6P, RP13-88F20.1, HNRNPA1P9,
MTND2P5, SMIM18, SCRT1, RPL7P49, RP11-93O17.2, RP11-397J20.1, MTND5P12, CEACAM7, KRT20, ZNF324B, GUCA2A, H4C15, TAS2R43, RPL26P30, NEDD4, MUC17, C11orf86, RP11-529H22.1, SUMO2P17, ALPI, RP11-478C6.1, RP11-468E2.6, RPL7P59, RPS3AP12, FRG2C,
RP11-407P2.1, SLC26A3, AD000671.6, CCT5P1, CTC-325H20.7, RP11-455G16.1, MUC2, RETN, RP11-209A2.1, KB-1592A4.16, AGTR2, RP11-104G3.7, CLCA1, MRPL37P1, RPL28, H3C6, TNFRSF17, KCTD9P1, RP11-178C3.8, CD69, IHO1, RP11-114H24.4, CLDND2, H2AC17, CTD-2554C21.1
